PPP2R5E (Homo sapiens): relations recorded in curated interaction databases

PPP2R5E interacts with AARS1 (BioGRID) [PMID 22863883]; ACTN4 (BioGRID) [PMID 35831314]; ALK (IntAct) [PMID 14968112]; API5 (BioGRID) [PMID 26344197]; APP (BioGRID) [PMID 21832049]; ARHGEF2 (IntAct) [PMID 24525234]; BAD (IntAct/BioGRID) [PMID 31980649]; BHLHE40 (IntAct) [PMID 23555304]; BHLHE41 (BioGRID) [PMID 23555304]; BRAP (BioGRID) [PMID 35831314]; BRD1 (BioGRID) [PMID 31753913]; BRME1 (IntAct/BioGRID) [PMID 28514442]; BTG3 (IntAct) [PMID 35914814]; BUB1B (BioGRID) [PMID 23345399]; C1QL4 (IntAct/BioGRID) [PMID 28514442, 33961781]; C1orf21 (BioGRID) [PMID 33961781]; C3orf18 (BioGRID) [PMID 33961781]; C9orf78 (BioGRID) [PMID 35241646]; CBX5 (IntAct/BioGRID) [PMID 20562864]; CCNG1 (IntAct/BioGRID) [PMID 26186194, 28514442, 33961781]; CCNG2 (BioGRID) [PMID 28514442]; CDC20 (BioGRID) [PMID 26811472]; CDK17 (IntAct/BioGRID) [PMID 26186194, 28514442, 32707033]; CEP63 (IntAct) [PMID 35709258]; CERS2 (BioGRID) [PMID 33961781].
PPP2R5E interacts with CHEK2 (IntAct/BioGRID/HPRD) [PMID 15380617]; CLOCK (BioGRID) [PMID 23555304]; CLTC (BioGRID) [PMID 35831314]; CRIP1 (IntAct/BioGRID) [PMID 28514442, 33961781]; CRY1 (BioGRID) [PMID 23555304]; CRY2 (BioGRID) [PMID 23555304]; CRYBG1 (BioGRID) [PMID 33961781]; CSNK1E (BioGRID) [PMID 23555304]; CSNK2B (IntAct/BioGRID) [PMID 23555304]; CUL3 (BioGRID) [PMID 35563538]; DCAF11 (IntAct/BioGRID) [PMID 28514442, 33961781]; DCLRE1C (IntAct/BioGRID) [PMID 26186194, 28514442]; DDX56 (BioGRID) [PMID 35271311]; DELEC1 (BioGRID) [PMID 23555304]; DNASE2B (IntAct/BioGRID) [PMID 26186194, 28514442, 33961781]; DOCK9 (IntAct/BioGRID) [PMID 23414517]; DZIP1 (IntAct) [PMID 21878643]; EGFR (BioGRID) [PMID 23956138]; ELAVL1 (BioGRID) [PMID 19322201]; ELP4 (BioGRID) [PMID 33961781]; ENO1 (IntAct/BioGRID) [PMID 23414517]; ESR1 (IntAct/BioGRID) [PMID 31527615]; FAM13A (IntAct/BioGRID) [PMID 31900205, 32203420]; FAM43A (IntAct/BioGRID) [PMID 26186194, 28514442, 33961781]; FAM9C (BioGRID) [PMID 33961781].
PPP2R5E interacts with FBXW11 (BioGRID) [PMID 23555304]; GJB7 (IntAct/BioGRID) [PMID 28514442, 33961781]; GPRASP3 (HPRD) [PMID 15034937]; GRIN2A (BioGRID) [PMID 33961781]; HTT (IntAct) [PMID 32814053]; IK (BioGRID) [PMID 26344197]; IPO9 (BioGRID) [PMID 35831314]; KCNK3 (IntAct) [PMID 36012204]; KIF15 (BioGRID) [PMID 35831314]; KIF23 (IntAct/HPRD) [PMID 18201571]; KLF15 (IntAct/BioGRID) [PMID 28514442, 33961781]; KLHL14 (BioGRID) [PMID 33961781]; KNDC1 (BioGRID) [PMID 33961781]; KSR1 (IntAct) [PMID 24525234]; LMBR1L (BioGRID) [PMID 31073040]; LPAR4 (IntAct/BioGRID) [PMID 28514442, 33961781]; LRPPRC (BioGRID) [PMID 35831314]; MACF1 (BioGRID) [PMID 35831314]; MAPT (IntAct) [PMID 35063084]; MARK2 (IntAct/BioGRID) [PMID 26496610, 32707033]; MOS (IntAct/BioGRID) [PMID 26186194, 28514442, 32707033, 33961781]; MTCL3 (BioGRID) [PMID 33961781]; NANOG (BioGRID) [PMID 26687479]; NOD2 (IntAct/BioGRID) [PMID 21699783]; NPM1 (IntAct) [PMID 14968112].
PPP2R5E interacts with NUP160 (BioGRID) [PMID 35831314]; OGT (BioGRID) [PMID 32994395]; PACC1 (IntAct/BioGRID) [PMID 28514442, 33961781]; PER2 (IntAct) [PMID 23555304]; PPP1CA (IntAct/BioGRID) [PMID 23555304]; PPP2CA (IntAct/BioGRID/HPRD) [PMID 8703017, 18201571, 18782753, 19156129, 26344197, 26496610 and 3 more]; PPP2CB (IntAct/BioGRID) [PMID 19156129, 26186194, 26344197, 26496610, 27880917, 28514442 and 1 more]; PPP2R1A (IntAct/BioGRID) [PMID 18782753, 19156129, 23443559, 23555304, 26344197, 26496610 and 3 more]; PPP2R1B (IntAct/BioGRID/HPRD) [PMID 8703017, 17540176, 23555304, 26344197]; PPP2R5A (BioGRID/HPRD) [PMID 8703017, 33961781, 35831314]; PPP2R5B (HPRD) [PMID 8703017]; PPP2R5C (BioGRID/HPRD) [PMID 8703017, 26344197]; PPP2R5D (HPRD) [PMID 8703017]; PRKN (BioGRID) [PMID 35256949]; PRR14 (IntAct/BioGRID) [PMID 28514442, 33961781]; PTPA (HPRD) [PMID 8703017]; RACGAP1 (IntAct/HPRD) [PMID 18201571]; RECQL4 (BioGRID) [PMID 29229926]; RNF4 (BioGRID) [PMID 29180619]; RORC (IntAct/BioGRID) [PMID 23555304]; RPN2 (BioGRID) [PMID 36168628]; RPS27 (IntAct/BioGRID) [PMID 28514442]; S100A2 (BioGRID) [PMID 33961781]; SAE1 (BioGRID) [PMID 22863883]; SAMHD1 (IntAct/BioGRID) [PMID 26496610].
PPP2R5E interacts with SGO1 (BioGRID/HPRD) [PMID 16541024, 33961781]; SGO2 (IntAct) [PMID 16541025]; SMAD9 (IntAct/BioGRID/HPRD) [PMID 15231748]; SPX (BioGRID) [PMID 33961781]; TERF2IP (BioGRID) [PMID 22863883]; TPD52L2 (BioGRID) [PMID 22863883]; TRIM25 (BioGRID) [PMID 29117863]; TRIM67 (BioGRID) [PMID 36215168]; TRMT10A (BioGRID) [PMID 22863883]; UHRF1 (BioGRID) [PMID 35831314]; VSIG1 (IntAct/BioGRID) [PMID 28514442, 33961781]; VTI1B (IntAct/BioGRID) [PMID 26186194, 28514442, 33961781]; WNT3A (IntAct/BioGRID) [PMID 26186194, 28514442, 33961781]; YWHAE (BioGRID) [PMID 35831314]; YWHAQ (BioGRID) [PMID 35831314]; ZDHHC17 (IntAct/BioGRID) [PMID 24705354]; ZFPL1 (IntAct/BioGRID) [PMID 28514442, 33961781]; ZNF276 (BioGRID) [PMID 33961781]; ZNF517 (IntAct/BioGRID) [PMID 28514442, 33961781]; ZNF785 (IntAct/BioGRID) [PMID 28514442, 33961781]; ZRANB1 (BioGRID) [PMID 35944360].